Organism: Mus musculus
Source: Gene Ontology annotations
Aspect: biological process
Evidence codes: IEA electronic annotation; ISO sequence orthology; ISS sequence or structural similarity

Genes annotated directly (3):
- Chst14 (carbohydrate sulfotransferase 14): acts upstream of or within, ISO
- Chst12 (carbohydrate sulfotransferase 12): involved in, ISS; IEA; ISO
- B3gat3 (beta-1,3-glucuronyltransferase 3): acts upstream of or within, ISO | involved in, ISS; ISO

Genes annotated directly: involved in, IEA; ISO (4):
Ust, B3galt6, Dse, Csgalnact2

GO term: dermatan sulfate proteoglycan biosynthetic process
The chemical reactions and pathways resulting in the formation of dermatan sulfate proteoglycans, which consist of a core protein linked to a dermatan sulfate glycosaminoglycan. The dermatan sulfate chain is composed of the repeating disaccharide unit beta-(1,4)-D-hexuronic acid-beta-(1,3)-N-acetyl-D-galactosamine. Tthe former can be a mixture of sulfated and nonsulfated D-glucuronic and L-iduronic acids, and the latter can be O-sulfated. Dermatan sulfate chains are covalently linked to serine/threonine residues (O-linked) of the core protein via a tetrasaccharide linker sequence (xylose-galactose-galactose-glucuronate).
Identifier: GO:0050651
Synonyms: chondroitin sulfate B proteoglycan biosynthesis; chondroitin sulfate B proteoglycan biosynthetic process; dermatan sulfate proteoglycan anabolism; dermatan sulfate proteoglycan biosynthesis; dermatan sulfate proteoglycan formation; dermatan sulfate proteoglycan synthesis
Parent terms: is a proteoglycan biosynthetic process; is a dermatan sulfate proteoglycan metabolic process; is a protein O-linked glycosylation via xylose
